Organism: Homo sapiens
Source: DisGeNET, all sources
Class: Finding

Score 0.3 or more (5):
- ABAT (4-aminobutyrate aminotransferase)
- CHRNB2 (cholinergic receptor nicotinic beta 2 subunit)
- PMP22 (peripheral myelin protein 22)
- ATXN7 (ataxin 7)
- TTPA (alpha tocopherol transfer protein)

Score 0.1 to 0.3 (2):
TACR2, TRPV4

Disease: Reflex, Abnormal
UMLS: C0034933
